# chloride transport

Organism: Candida parapsilosis CDC317
Source: Gene Ontology annotations
Aspect: biological process
Evidence codes: IEA electronic annotation

The directed movement of chloride into, out of or within a cell, or between cells, by means of some agent such as a transporter or pore.

Genes annotated directly (3):
- GEF2 (Gef2p): acts upstream of or within, IEA
- CPAR2_806120 (uncharacterized protein): acts upstream of or within, IEA
- CPAR2_601040 (uncharacterized protein): acts upstream of or within, IEA

Identifier: GO:0006821
Parent terms: is a monoatomic anion transport; is a inorganic anion transport
